Organism: Homo sapiens
Source: Harmonizome
curated annotations of genes with biological processes

histamine uptake: SLC18A2, SLC22A2, SLC22A3, SLC29A4
  The directed movement of histamine into a cell, typically presynaptic neurons or glial cells. Histamine is a physiologically active amine, found in plant and animal tissue and released from mast cells as part of an allergic reaction in humans. (Gene Ontology, GO_0051615)
mitotic spindle microtubule depolymerization: CCSAP
response to glutathione: AFG3L2
pyramidal neuron development: ATP7A, FGFR2, PLXNA3, SCYL2, ZMIZ1
  The progression of a pyramidal neuron from its initial formation to its mature state. (Gene Ontology, GO_0021860)
sperm mitochondrial sheath assembly: ARMC12, CFAP58, GK2, KLC3, TBC1D21, VDAC3
negative regulation of hexokinase activity: MAP4K5, MIDN, PRKN
  Any process that stops, prevents or reduces the frequency, rate or extent of hexokinase activity. (Gene Ontology, GO_1903300)
cocaine metabolic process: BCHE
  The chemical reactions and pathways involving cocaine, an alkaloid obtained from the dried leaves of the shrub Erythroxylon coca. It is a cerebral stimulant and narcotic. (Gene Ontology, GO_0050783)
negative regulation of lamellipodium morphogenesis: ARPIN-AP3S2, KANK1
  Any process that stops, prevents or reduces the frequency, rate or extent of lamellipodium morphogenesis. (Gene Ontology, GO_2000393)
regulation of cell diameter: PLEK
  Any process that modulates the diameter of a cell, the length of a line segment that crosses through the center of a circular section through a cell. (Gene Ontology, GO_0060305)
visceral muscle development: MYH6
  The process whose specific outcome is the progression of the visceral muscle over time, from its formation to the mature structure. (Gene Ontology, GO_0007522)
negative regulation of chondrocyte development: PTHLH, RFLNA, RFLNB
gallbladder development: NIPBL
negative regulation of gonadotropin secretion: GJA1, INHA, INHBA, INHBB, NPVF
  Any process that stops, prevents, or reduces the frequency, rate or extent of the regulated release of a gonadotropin. (Gene Ontology, GO_0032277)
blood vessel endothelial cell differentiation: HEY1, HEY2, NOTCH1
  The process in which a relatively unspecialized cell acquires specialized features of a blood vessel endothelial cell, a thin flattened cell that lines the inside surfaces of blood vessels. (Gene Ontology, GO_0060837)
lateral sprouting from an epithelium: CELSR1, FGFR2
  The process in which a branch forms along the side of an epithelium. (Gene Ontology, GO_0060601)
GDP catabolic process: ENTPD4, NUDT18
  The chemical reactions and pathways resulting in the breakdown of GDP, guanosine 5'-diphosphate. (Gene Ontology, GO_0046712)
leukocyte differentiation: RRAS, RUNX1, SPI1, TET2, TOX
  The process in which a relatively unspecialized hemopoietic precursor cell acquires the specialized features of a leukocyte. A leukocyte is an achromatic cell of the myeloid or lymphoid lineages capable of ameboid movement, found in blood or other tissue. (Gene Ontology, GO_0002521)
IMP catabolic process: NT5C1A, NT5C2, PPY, XDH
purine ribonucleoside diphosphate metabolic process: BAD
  The chemical reactions and pathways involving purine ribonucleoside diphosphate, a compound consisting of a purine base linked to a ribose sugar esterified with diphosphate on the sugar. (Gene Ontology, GO_0009179)
establishment of meiotic spindle orientation: MOCOS, SKA1, SKA2, SKA3
  Any process that set the alignment of meiotic spindle relative to other cellular structures. (Gene Ontology, GO_0051296)
regulation of intestinal epithelial cell development: TLR9
negative regulation of phosphatidylcholine metabolic process: APOC1
mesonephric tubule formation: GATA3, SIX1
  The developmental process pertaining to the initial formation of a mesonephric tubule from unspecified parts. A mesonephric tubule is an epithelial tube that is part of the mesonephros. (Gene Ontology, GO_0072172)
response to norepinephrine: APLP1
  Any process that results in a change in state or activity of a cell or an organism (in terms of movement, secretion, enzyme production, gene expression, etc.) as a result of a norepinephrine stimulus. Norepinephrine is a catecholamine that has the formula C8H11NO3; it acts as a hormone, and as a neurotransmitter in most of the sympathetic nervous system. (Gene Ontology, GO_0071873)
clathrin-dependent synaptic vesicle endocytosis: ITSN1, ITSN2
positive regulation of cardioblast proliferation: LONP1
glycerolipid biosynthetic process: CLN3, FAR1, HDHD5
  The chemical reactions and pathways resulting in the formation of glycerolipids, any lipid with a glycerol backbone. (Gene Ontology, GO_0045017)
dATP metabolic process: SAMHD1
  The chemical reactions and pathways involving dATP, deoxyadenosine triphosphate (2'-deoxyadenosine 5'-triphosphate). (Gene Ontology, GO_0046060)
aflatoxin metabolic process: CYP1A2, CYP2A13, CYP2W1, CYP3A4, CYP3A5
  The chemical reactions and pathways involving aflatoxin, a fungal metabolite found as a contaminant in moldy grains that induces liver cancer. Aflatoxin induces a G to T transversion at codon 249 of p53, leading to its inactivation. Aflatoxin is converted to a chemical carcinogen by P450. (Gene Ontology, GO_0046222)
regulation of Purkinje myocyte action potential: GJA5
  Any process that modulates the frequency, rate or extent of action potential creation, propagation or termination in a Purkinje myocyte. This typically occurs via modulation of the activity or expression of voltage-gated ion channels. (Gene Ontology, GO_0098906)

Collection: GO Biological Process Annotations 2025
